Organism: Xenopus tropicalis
Source: Alliance of Genome Resources disease annotations
Evidence codes: IEA electronic annotation

Associated genes (54):
- rad52 (RAD52 homolog, DNA repair protein): implicated via orthology, IEA based on RAD52 (Hsa)
- LOC116409531 (transcription factor SOX-30-like): marker via orthology, IEA based on SOX30 (Hsa)
- sox30 (SRY-box transcription factor 30): marker via orthology, IEA based on SOX30 (Hsa)
- idh1 (isocitrate dehydrogenase 1 (NADP+)): marker via orthology, IEA based on IDH1 (Hsa)
- fgf9 (fibroblast growth factor 9): marker via orthology, IEA based on FGF9 (Hsa)
- jmjd6 (jumonji domain containing 6): marker via orthology, IEA based on JMJD6 (Hsa)
- csf1r (colony stimulating factor 1 receptor): marker via orthology, IEA based on CSF1R (Hsa)
- sult1a1 (sulfotransferase family 1A member 1): implicated via orthology, IEA based on SULT1A1 (Hsa)
- xpc (xeroderma pigmentosum, complementation group C): implicated via orthology, IEA based on XPC (Hsa)
- tp73 (tumor protein p73): implicated via orthology, IEA based on TP73 (Hsa)
- kmt2d (lysine methyltransferase 2D): implicated via orthology, IEA based on KMT2D (Hsa)
- src (SRC proto-oncogene, non-receptor tyrosine kinase): marker via orthology, IEA based on SRC (Hsa)
- ptger2 (prostaglandin E receptor 2): marker via orthology, IEA based on PTGER2 (Hsa)
- pole (polymerase (DNA directed), epsilon, catalytic subunit): implicated via orthology, IEA based on POLE (Hsa)
- tert (telomerase reverse transcriptase): implicated via orthology, IEA based on TERT (Hsa)
- emx2 (empty spiracles homeobox 2): marker via orthology, IEA based on EMX2 (Hsa)
- lamc2 (laminin subunit gamma 2): marker via orthology, IEA based on LAMC2 (Hsa)
- fap (fibroblast activation protein alpha): marker via orthology, IEA based on FAP (Hsa)
- ccnd2 (cyclin D2): implicated via orthology, IEA based on CCND2 (Hsa)
- ptpn13 (protein tyrosine phosphatase non-receptor type 13): marker via orthology, IEA based on PTPN13 (Hsa) | implicated via orthology, IEA based on PTPN13 (Hsa)
- idh2 (isocitrate dehydrogenase 2 (NADP+), mitochondrial): implicated via orthology, IEA based on IDH2 (Hsa) | marker via orthology, IEA based on IDH2 (Hsa)
- cblb (Cbl proto-oncogene B, E3 ubiquitin protein ligase): marker via orthology, IEA based on CBLB (Hsa)
- prex2 (phosphatidylinositol-3,4,5-trisphosphate-dependent Rac exchange factor 2): marker via orthology, IEA based on PREX2 (Hsa)
- ehf (ETS homologous factor): marker via orthology, IEA based on EHF (Hsa)
- LOC101734942 (receptor-type tyrosine-protein phosphatase beta-like): implicated via orthology, IEA based on PTPRJ (Hsa)
- atrx (ATRX chromatin remodeler): marker via orthology, IEA based on ATRX (Hsa)
- cyp1b1 (cytochrome P450 family 1 subfamily B member 1): implicated via orthology, IEA based on CYP1B1 (Hsa)
- e2f3 (E2F transcription factor 3): marker via orthology, IEA based on E2F3 (Hsa)
- fgfr4 (fibroblast growth factor receptor 4): implicated via orthology, IEA based on FGFR4 (Hsa)
- arpc5 (actin related protein 2/3 complex subunit 5): marker via orthology, IEA based on ARPC5 (Hsa)
- gpx1 (glutathione peroxidase 1): implicated via orthology, IEA based on GPX1 (Hsa)
- cyct (cytochrome c, testis): marker via orthology, IEA based on CYCS (Hsa)
- fubp1 (far upstream element binding protein 1): marker via orthology, IEA based on FUBP1 (Hsa)
- sftpb (surfactant, pulmonary-associated protein B): implicated via orthology, IEA based on SFTPB (Hsa)
- ptch1 (patched 1): implicated via orthology, IEA based on PTCH1 (Hsa)
- bsg (basigin (Ok blood group)): marker via orthology, IEA based on BSG (Hsa)
- ddr2 (discoidin domain receptor tyrosine kinase 2): marker via orthology, IEA based on DDR2 (Hsa)
- ccnd1 (cyclin D1): marker via orthology, IEA based on CCND1 (Hsa)
- atm (ATM serine/threonine kinase): implicated via orthology, IEA based on ATM (Hsa)
- e2f1 (E2F transcription factor 1): implicated via orthology, IEA based on E2F1 (Hsa)
- srsf2 (serine/arginine-rich splicing factor 2): marker via orthology, IEA based on SRSF2 (Hsa)
- srsf1 (serine/arginine-rich splicing factor 1): marker via orthology, IEA based on SRSF1 (Hsa)
- ercc6 (excision repair cross-complementation group 6): marker via orthology, IEA based on ERCC6 (Hsa)
- ptk2 (protein tyrosine kinase 2): marker via orthology, IEA based on PTK2 (Hsa)
- frzb (frizzled related protein): marker via orthology, IEA based on FRZB (Hsa)
- cycs (cytochrome c, somatic): marker via orthology, IEA based on CYCS (Hsa)
- slc7a5 (solute carrier family 7 member 5): implicated via orthology, IEA based on SLC7A5 (Hsa)
- ctnnb1 (catenin beta 1): marker via orthology, IEA based on CTNNB1 (Hsa)
- clptm1l (CLPTM1-like): implicated via orthology, IEA based on CLPTM1L (Hsa) | marker via orthology, IEA based on CLPTM1L (Hsa)
- zpbp2 (zona pellucida binding protein 2): marker via orthology, IEA based on ZPBP2 (Hsa)
- cdk4 (cyclin-dependent kinase 4): marker via orthology, IEA based on CDK4 (Hsa)
- chrnb4 (cholinergic receptor, nicotinic beta 4): implicated via orthology, IEA based on CHRNB4 (Hsa) | marker via orthology, IEA based on CHRNB4 (Hsa)
- dusp6 (dual specificity phosphatase 6): implicated via orthology, IEA based on DUSP6 (Hsa)
- chrna5 (cholinergic receptor nicotinic alpha 5 subunit): marker via orthology, IEA based on CHRNA5 (Hsa) | implicated via orthology, IEA based on CHRNA5 (Hsa)

Disease: lung squamous cell carcinoma
A non-small cell lung carcinoma that has material basis in the squamous cell.
Identifier: DOID:3907
Synonyms: epidermoid carcinoma of lung; epidermoid cell carcinoma of the lung; LUSC; SCC - Squamous cell carcinoma of lung; Squamous cell carcinoma of lung; squamous cell carcinoma of the lung
Parent terms: is a squamous cell carcinoma; is a lung non-small cell carcinoma
